Relations of Homo sapiens PPARGC1A in MSigDB transcription factor motif sets, through Pathway Commons

PPARGC1A has its expression controlled by AR; ATF2 [PMID 10643692, 10713165, 12563009, 12808457, 15767263, 23201126 and 11 more]; ATF3; CDC5L; CDX2; CEBPG; CREB1 [PMID 10643692, 10713165, 12563009, 12808457, 23201126, 23416000 and 10 more]; DBP; DDIT3; E4F1; ESRRA; FOXA2; FOXF2; FOXJ1; FOXJ2; FOXM1; FOXN1; FOXO4; GATA1; GATA4; GATA6; GFI1; HNF1A; HNF4A; HOXA4.
PPARGC1A has its expression controlled by IRF1; IRF8; JUN; LEF1; LMO2; MAFG; MECOM; MEF2A; MEIS1; MYC; MYOD1; NKX2-1; NR2F2; PITX2; POU2F1; POU6F1; PPARA; PPARG [PMID 10643692, 10713165, 12563009, 12808457, 23201126, 23416000 and 10 more]; PTF1A; SREBF1; STAT1; STAT2; STAT4; STAT5A; TBP.
PPARGC1A has its expression controlled by TCF3; TCF4; ZEB1.